Organism: Homo sapiens
Source: KEA3, GTEx.coexp library
Content: genes co-expressed with the kinase across GTEx samples

Co-expressed genes (300):
ZDHHC12, APRG1, MAML3, DUS3L, DHCR7, SF3B4, DNAJB12, KRTDAP, WFDC5, QPCT, BRMS1, TUBGCP2, SRA1, ALOX12B, CMTM6, WDR83OS, PYCARD, SPNS1, NADK, TRIP4, LTB4R, SKIC2, SNRPB, ZNF398, MOSPD3,
LY6G5B, NAPRT, ALPK1, CXCL10, LIN37, SLC50A1, CARD14, DHX8, SMARCD2, CCDC12, PCNX3, CCDC174, SNIP1, RAB24, EPHX3, CNOT3, TLCD3A, LY6G6C, ZNF263, SEMA3F-AS1, VMA12, KRT23, ADAT3, ZNF324, PHLDB3,
DDB2, INAFM1, RELA, ZNF581, GATAD2A, SDR42E1, GJB4, SLC10A3, WDR55, RELB, RER1, ZNF410, RNASEK, TMCO6, CCDC61, B3GALT4, TSEN34, NKPD1, ATAD3B, BLOC1S3, KLK5, AVPI1, ZNF335, ALDH3A2, HDAC3,
ZNF616, VPS33B, EIF4A3, SLC46A2, CCDC137, BIN3, GTF2B, CHTF8, ESS2, E4F1, RAD9A, SELENOO, SLC35H1, ASB6, CLDN1, ACER1, ARHGEF19, AP5Z1, ZNF836, TMEM154, FURIN, NR2C2AP, TMEM102, TOP1MT, RCE1,
LTB4R2, MED15, RNF126, SLC8B1, LTBR, TRADD, RDH12, METRNL, SH3GL1, NAT9, KRT80, LGALS7, DNAJC17, RNF227, YRDC, PHRF1, STX5, TBC1D10A, THEM5, VCPKMT, PARD6G, GPN2, MROH6, N4BP1, CCDC9,
CYP4F22, SDF2, PYM1, XCR1, TREX2, APRT, TBC1D22B, ZBTB7B, ANXA9, TMEM115, HS3ST6, ZNF282, MAML1, GTPBP3, INO80B, MVB12A, MXD3, TMEM138, ORMDL2, EOLA2, OXLD1, LIPM, GUCY2GP, MPZL3, COX19,
GID8, NDEL1, RPS6KB2, SLC25A28, LINC02247, CHFR, ZC3H12A, RIPK1, SLC61A1, CTDP1, IL36R, KLC3, FAAH2, EIF1AD, UXT, ERN1, CCDC120, DDX19B, BCL3, MAPK7, TMEM179B, TOP3A, TEPSIN, PLP2, ITPKC,
SPSB3, SACK1G, GBP1, TRAF7, ZSWIM8-AS1, NDST2, AMBRA1, TNFRSF1A, PUSL1, TCAF2, FBXW9, MED8, BRAT1, TUFT1, GNB2, GALK1, MAPK13, WDR46, PRELID1, CYP2W1, HAL, ZNF587B, INTS5, HOXA5, ASCL2,
WDFY2, ZBTB48, BPIFC, CSNK2B, POLR1C, MRPL49, DXO, RAB3D, EIF6, SLC39A2, SCAP, ZC3H3, ETV7, SNHG17, ZFPL1, ZSCAN25, LITATS1, RAB35, TRAFD1, PRR14, SERPINA12, UPF1, ZNF687, INTS15, ZSCAN22,
ARHGEF5, GJB3, ABT1, IL7, STARD5, FKBPL, TRAPPC3, TRAPPC14, TTC39C, SPINK13, SART1, LTO1, JMJD4, NOD2, POR, TMEM45A, SERPINB8, FAM110A, PPP4C, NUBP2, ZNF800, SIRT7, PSMD9, ZNF212, ZNF513,
TMPRSS13, CD99P1, THOC6, DAGLB, KCNK7, SIAH2, PNPLA1, GBP2, RAB38, MNT, COASY, FAM174C, NDOR1, TINF2, RNF135, PPP1R35, REEP4, UNC93A, HGS, ZNF408, ZNF446, LEMD2, TEN1, DMKN, CHIC2,
ZBTB21, SGSH, PGLS, TSPO, SBNO2, PARP16, STX4, KLHL18, SDR9C7, POLR1H, ZNF598, SBSN, ALOXE3, EDEM2, PLEK2, EFNA4, TP53RK, RAB43, CASP4, AAR2, TOP6BL, ZNF837, CXCL11, TPRA1, PIGC

Kinase: STK19 (winged helix repair factor 1)
